Disease: skin melanoma
Species: Homo sapiens
Database: Alliance of Genome Resources disease annotations
Description: A skin cancer that has material basis in melanocytes.
Identifier: DOID:8923
Synonyms: cutaneous malignant melanoma; cutaneous melanoma; hereditary dysplastic nevus syndrome; malignant melanoma of skin
Parent terms: is a melanoma; is a skin cancer
Child terms with annotated genes: familial melanoma (9)
Evidence codes: IAGP association of genotype and phenotype; IEA electronic annotation; IEP expression pattern; IMP mutant phenotype

Associated genes (28):
- DNMT3B (DNA methyltransferase 3 beta): marker, IEP PMID:21081840
- GRM1 (glutamate metabotropic receptor 1): implicated via orthology, IEA based on Grm1 (Mmu)
- HIF1A (hypoxia inducible factor 1 subunit alpha): marker, IEP PMID:19558170
- OCA2 (OCA2 melanosomal transmembrane protein): implicated, IAGP PMID:15889046; IAGP PMID:19710684; IAGP PMID:24617981
- MMP1 (matrix metallopeptidase 1): implicated, IAGP PMID:20655738; IAGP PMID:22198560
- CTCF (CCCTC-binding factor): implicated, IAGP PMID:27974201
- TYR (tyrosinase): implicated, IAGP PMID:21906913
- ARHGAP44 (Rho GTPase activating protein 44): implicated, IAGP PMID:28510328
- AFF4 (ALF transcription elongation factor 4): marker, IEP PMID:33417923
- PDCD4 (programmed cell death 4): marker, IEP PMID:26150475
- AGT (angiotensinogen): marker, IEP PMID:19394758
- VDR (vitamin D receptor): implicated, IAGP PMID:16990805
- GSTM1 (glutathione S-transferase mu 1): implicated, IAGP PMID:11352862
- STAT3 (signal transducer and activator of transcription 3): marker, IEP PMID:21876460
- CCL2 (C-C motif chemokine ligand 2): implicated, IAGP PMID:17169533
- CDKN2A (cyclin dependent kinase inhibitor 2A): implicated, IAGP PMID:10338331; IAGP PMID:20653773
- BRCA2 (BRCA2 DNA repair associated): implicated, IAGP PMID:25243787
- CD40 (CD40 molecule): marker, IEP PMID:8952530
- FANCA (FA complementation group A): implicated, IAGP PMID:25243787
- MMP9 (matrix metallopeptidase 9): marker, IEP PMID:12404291 | implicated, IAGP PMID:17346338
- MMP2 (matrix metallopeptidase 2): marker, IEP PMID:18251742; IEP PMID:20966734; IEP PMID:12404291
- EML1 (EMAP like 1): implicated, IAGP PMID:34249459
- GSTT1 (glutathione S-transferase theta 1): implicated, IAGP PMID:11352862
- ICAM1 (intercellular adhesion molecule 1): implicated, IAGP PMID:16313300
- MIR21 (microRNA 21): marker, IEP PMID:26150475
- CHAF1B (chromatin assembly factor 1 subunit B): marker, IEP PMID:20178651
- DDR1 (discoidin domain receptor tyrosine kinase 1): implicated, IMP PMID:31271515 | marker, IEP PMID:31271515
- FANCD2 (FA complementation group D2): marker, IEP PMID:21697891

Shown not to apply (1):
- VDR : not implicated, IAGP PMID:22576141; IAGP PMID:19615888

Further genes annotated to more specific terms (8):
BRAF, CDK4, MC1R, MITF, POT1, STK11, TERT, XRCC3
